GO term: spermidine catabolic process
Species: Macaca mulatta
Database: Gene Ontology annotations
Description: The chemical reactions and pathways resulting in the breakdown of spermidine, N-(3-aminopropyl)-1,4-diaminobutane.
Identifier: GO:0046203
Synonyms: spermidine breakdown; spermidine catabolism; spermidine degradation
Parent terms: is a polyamine catabolic process; is a spermidine metabolic process
Aspect: biological process
Evidence codes: IBA biological aspect of ancestor; IEA electronic annotation

Genes annotated directly (1):
- MTG1 (mitochondrial ribosome associated GTPase 1): involved in, IBA; IEA
